Cell type: Rpc, Retina
Species: Mus musculus
Database: singleCellBase
Papers: Single-Cell RNA-Seq Analysis of Retinal Development Identififies NFI Factors as Regulating Mitotic Exit and Late-Born Cell Specifification
Tissue: Retina

Markers, PMID 31128945 (3):
- Ccnd1 (cyclin D1)
- Pax6 (paired box 6)
- Cdk4 (cyclin dependent kinase 4)

Markers, PMID 31128945 (3):
Lhx2, Pax6, Vsx2

Markers, PMID 31128945 (1):
Mki67

Markers, PMID 31128945 (2):
Pax6 Vsx2

Markers, PMID 31128945 (4):
- Ascl1 (achaete-scute family bHLH transcription factor 1)
- cnd1
- Fgf15 (fibroblast growth factor 15)
- Ube2c (ubiquitin-conjugating enzyme E2C)

Markers, PMID 31128945 (3):
- Ccnd1 (cyclin D1)
- Cdk4 (cyclin dependent kinase 4)
- Pax6 (paired box 6)

Markers, PMID 31128945 (3):
- Lhx2 (LIM homeobox protein 2)
- Pax6 (paired box 6)
- Vsx2 (visual system homeobox 2)

Markers, PMID 31128945 (1):
Mki67

Markers, PMID 31128945 (2):
Pax6, Vsx2

Markers, PMID 31128945 (4):
- Ascl1 (achaete-scute family bHLH transcription factor 1)
- cnd1
- Fgf15 (fibroblast growth factor 15)
- Ube2c (ubiquitin-conjugating enzyme E2C)
